Organism: Rattus norvegicus
Source: miEAA, miRWalk GO mature

microRNAs (1):
rno-miR-34a-5p

microRNA set: GO2000737 negative regulation of stem cell differentiation
